Set: BL8104 (AHDC1)
Species: Homo sapiens
Database: Harmonizome dataset NURSA Protein Complexes
Set type: protein complex
Association: protein-protein complex associations by identification of protein in complex recovered using IP-MS
Measurement: protein complex by immuno-precipitation followed by mass spectrometry

Genes (431):
ACTA1, ACTB, ACTC1, ACTL6A, ADNP, AHDC1, AHNAK2, AKAP8, AKAP8L, ALDOA, ALYREF, ANLN, ANP32A, ANXA1, ANXA2, ANXA3, AP3D1, API5, ARCN1, ARHGEF12, ARHGEF2, ATAD5, ATG3, BACC1, BAG2,
BAG6, BHLHE40, BRIX1, C19orf47, C1QBP, C4B, CACYBP, CALR, CALU, CAPZA1, CBX3, CBX8, CCAR2, CCT2, CCT3, CCT4, CCT6A, CCT7, CCT8, CDC42EP4, CDC5L, CDC6, CDK9, CEP170, CFAP20,
CKAP5, CLASP1, CLASP2, CLIC1, CNN2, CNOT1, CNOT12, CNOT2, CNOT7, CNOT9, COG5, COG7, CPS1, CSE1L, CSNK1D, CSTA, CTNND1, DAB2, DCD, DDB1, DDIT4, DDX17, DDX19A, DDX21, DDX27,
DDX39A, DDX3X, DDX3Y, DDX46, DDX5, DDX50, DDX52, DHX15, DHX9, DIAPH1, DIMT1, DKC1, DLAT, DMAP1, DNAJA1, DNM2, DNTTIP1, DSG1, DSP, EBNA1BP2, EEF1A1, EEF1A2, EEF1D, EEF1G, EEF2,
EFTUD2, EIF2S1, EIF3B, EIF4A1, EIF4A2, EIF4A3, EIF4G1, EIF6, ELAVL1, ELOA, ENO1, ENO3, EPRS1, EXOC4, EXOSC1, EXOSC10, EXOSC4, EXOSC6, EXOSC7, EXOSC8, EXOSC9, EZR, FAM193A, FANCI, FASN,
FBLL1, FEN1, FIP1L1, FKBP15, FLYWCH2, FNBP4, FTH1, FUBP1, GAPDH, GAPVD1, GAR1, GARS1, GATAD2A, GBE1, GCN1, GLYR1, GNL3L, GPI, GTF2I, GTF2IRD1, GTF3C1, GTF3C3, GTF3C4, GTF3C5, GTSE1,
H1-1, H1-10, H1-3, HCFC1, HDAC1, HDGF, HMGB1, HNRNPA1, HNRNPA2B1, HNRNPC, HNRNPD, HNRNPH2, HNRNPH3, HNRNPK, HNRNPM, HNRNPR, HNRNPU, HP1BP3, HRNR, HSP90AA1, HSP90AB1, HSP90B1, HSPA1B, HSPA1L, HSPA4L,
HSPA5, HSPA6, HSPA8, HSPA9, HSPB1, HSPBP1, HSPD1, IARS1, ILF3, INF2, INTS1, IPO8, IQGAP1, IRF2BP2, IRS2, KHDRBS1, KIF23, KIF26A, KIF2A, KIFC1, KPNA1, KPNA2, KPNB1, LAP3, LARS1,
LAS1L, LCN1, LDHA, LDHB, LMNA, LMNB1, LYZ, MAD1L1, MAGED2, MAP3K21, MARS1, MATR3, MIDEAS, MKI67, MRGBP, MTA2, MTCL1, MTCL2, MTREX, MYH9, NACA, NACC1, NAT10, NCOA3, NDRG1,
NIBAN2, NOL7, NOLC1, NONO, NOP56, NOP58, NOP9, NPM1, NSUN2, NUCLEOLIN, NUDC, NUMA1, NUP107, NUP153, NUP160, NUP214, NUP37, NUP43, NUP93, OSBPL10, OTUD5, P2RX2, P4HB, PABPC1, PARP1,
PBRM1, PCBP1, PCBP2, PDCD11, PDCD6IP, PDXDC1, PEBP1, PELP1, PGAM5, PGK1, PHF8, PKM, PKP3, PLIN3, PML, PNO1, POLDIP3, POLR1A, POLR1B, POLR1C, POLR1G, PPP1CC, PPP2CA, PRDX1, PRDX2,
PRDX6, PRKCSH, PRPF19, PRPF40A, PRPF8, PSAT1, PSMC6, PSME3, PSMG1, PTBP1, PUF60, PUM1, PWP2, PYCR2, RAB2A, RAB33B, RACGAP1, RAD50, RAN, RANGAP1, RBM10, RBM14, RBM15, RBM25, RBM28,
RBM39, RBMXL1, RCN1, RFC1, RFC2, RFC3, RFC4, RFC5, RFX5, RFXAP, RIF1, RIN1, RPL10, RPL10A, RPL11, RPL13, RPL13A, RPL14, RPL15, RPL17P39, RPL18, RPL18A, RPL19, RPL3, RPL4,
RPL6, RPL7, RPL7A, RPL8, RPLP0, RPP38, RPS2, RPS27A, RPS3, RPS3A, RPS4X, RPS4Y1, RPS6, RPS8, RPS9, RRBP1, RRM2, RRN3, RRP12, RUVBL1, RUVBL2, RXRB, S100A7, SAR1A, SART1,
SCAF11, SCAI, SCNM1, SCYL2, SEC16A, SEPTIN2, SEPTIN7, SEPTIN9, SERPINB6, SET, SF3A1, SF3B2, SFN, SFPQ, SIN3A, SLTM, SMARCA4, SMARCB1, SMARCC2, SMARCD3, SMC1A, SMC3, SND1, SNRNP200, SNRNP70,
SNRPA1, SYMPK, TAF10, TAF15, TAGLN3, TALDO1, TARDBP, TBL1XR1, TBL3, TCOF1, TCP1, TFG, TGIF1, TKT, TMPO, TNPO2, TOP1, TOP2A, TOP2B, TPI1, TRIM28, TRIP13, TSEN34, TUBA1B, TUBA3E,
TUBB, TUBB4B, U2AF1, U2AF2, UBA1, UBAP2L, UBE2K, UIMC1, URB2, USO1, VIM, VIRMA, VPS52, WASHC5, WDR36, WDR5, WDR82, WIZ, WTAP, XPO1, XRCC6, YWHAB, YWHAE, YWHAG, YWHAQ,
YWHAZ, ZC3H11A, ZC3H4, ZNF692, ZNHIT6, ZSWIM8
